# CD40 signaling pathway (GO:0023035)

Organism: Mus musculus
Source: miEAA, GO Annotations indirect mature

microRNAs (8):
mmu-miR-124-3p mmu-miR-134-5p mmu-miR-15a-5p mmu-miR-16-5p mmu-miR-223-3p mmu-miR-26a-5p mmu-miR-34b-5p mmu-miR-362-5p
